Fibrodysplasia ossificans progressiva
Homo sapiens, Enrichr library Rare Diseases GeneRIF ARCHS4 Predictions

Set type: genes associated with a disease
Resource: https://www.ncbi.nlm.nih.gov/gene/about-generif

Genes (200):
TGOLN2 FURIN FLII ACTN4 ITGA2 CTDSP2 CHPF2 IL6ST SERPINH1 SGMS2 TEAD1 FNDC3B MEPE POFUT2 CEMIP2 TMEM63B ANO6 WWC2 BLTP2 ARFGEF2 ISY1-RAB43 NOP9 OMD LMO7 FSTL1
LTBP1 AC090094.1 MYH9 FOSL2 NDST1 EXT1 TMTC1 ESYT2 GANAB EXT2 SLC16A3 PACSIN2 SLC39A14 SUPT6H PICALM CERS2 MRC2 NUP98 CLIC4 TMBIM1 ECE1 IQGAP1 WDR1 NOMO2 SNX33
LRRC59 VCL AHCTF1 NIBAN2 CD109 GALNT2 PARVA MGAT4B ANGPTL7 TMEM127 ARHGAP31 WDR26 CD151 TRAM2 FLNA CDC50A ITGAV COL10A1 BCL9L HDLBP ITGB1 PXN ACTN1 IGF2R PTPN14
ATRN GNG12 PLOD2 SLK JCAD HEG1 LAMC1 UBR4 RAB11FIP5 PHEX CCN2 IL13RA1 CDC42BPB KIRREL1 PXDN OSBP RNF169 NOMO1 ENTPD7 SRXN1 FZD6 IPO7 MOGS HTRA1 SLC4A2
TGFBR2 MMP14 ZDHHC5 ATP13A3 STRN ITPRIPL2 CHAD ZFP91 AJUBA FAM120A APLP2 ARCN1 ABCC1 CRIM1 RAD23B UBE3C TM9SF3 KHNYN SH3PXD2A SLC12A4 TBC1D2B LTBP2 SEC24D LMNA BPNT2
NFE2L1 ITGB5 ANKRD52 FLNB SPSB1 LASP1 SEPTIN10 CTNNA1 LAMB1 FN1 SLC38A2 MYO1B SEC61A1 PVR KIF13A UPF1 MAPKAPK2 PIEZO1 ANKH GALNT10 TPM4 FRMD6 MYO1E SFRP4 ERF
CPD MICAL2 EIF4G1 TMEM131 ADAM9 UGGT1 OS9 IBSP ANGPTL2 LAMP1 LAMB2 KCTD12 PLOD1 CLTC PTK7 SURF4 INPPL1 NOTCH2 CAVIN1 SNX9 LATS2 PTPRK MYOF TAOK2 BMP1
CKAP4 H6PD ZDHHC7 SLC39A7 OSMR LRP10 CAPN2 CAST TNFRSF12A TRIP12 PXDC1 TRAM1 MYO1C SETD7 AFF4 GNS RRBP1 TNS3 CANX FKBP10 TRIO CYFIP1 PLXNB2 TLN1 GPR107
